Organism: Xenopus tropicalis
Source: Alliance of Genome Resources disease annotations
Evidence codes: IEA electronic annotation

Associated genes (364):
- ace (angiotensin I converting enzyme): implicated via orthology, IEA based on ACE (Hsa) | marker via orthology, IEA based on Ace (Rno)
- ace2: implicated via orthology, IEA based on Ace2 (Rno)
- adamts1 (ADAM metallopeptidase with thrombospondin type 1 motif 1): marker via orthology, IEA based on Adamts1 (Rno)
- add1: implicated via orthology, IEA based on ADD1 (Hsa)
- adipoq: marker via orthology, IEA based on Adipoq (Rno)
- adra2b: implicated via orthology, IEA based on ADRA2B (Hsa)
- adrb1: implicated via orthology, IEA based on Adrb1 (Rno)
- adrb2: marker via orthology, IEA based on Adrb2 (Rno) | implicated via orthology, IEA based on ADRB2 (Hsa)
- agt: implicated via orthology, IEA based on AGT (Hsa); IEA based on AGT (Hsa), Agt (Rno)
- agtr1: marker via orthology, IEA based on Agtr1a (Rno) | implicated via orthology, IEA based on AGTR1 (Hsa)
- ahsg: marker via orthology, IEA based on AHSG (Hsa)
- aimp1: marker via orthology, IEA based on Aimp1 (Rno)
- ak1: marker via orthology, IEA based on Ak1 (Rno)
- akt1: marker via orthology, IEA based on AKT1 (Hsa) | implicated via orthology, IEA based on Akt1 (Rno)
- aldh2: implicated via orthology, IEA based on ALDH2 (Hsa)
- alox5ap: implicated via orthology, IEA based on ALOX5AP (Hsa)
- angpt1: marker via orthology, IEA based on Angpt1 (Rno)
- anxa5: implicated via orthology, IEA based on ANXA5 (Hsa) | marker via orthology, IEA based on ANXA5 (Hsa), Anxa5 (Rno)
- apcs.2: marker via orthology, IEA based on CRP (Hsa), Crp (Rno)
- apcs.3: marker via orthology, IEA based on CRP (Hsa), Crp (Rno)
- apex1: implicated via orthology, IEA based on APEX1 (Hsa)
- apoa1: marker via orthology, IEA based on Apoa1 (Rno) | implicated via orthology, IEA based on APOA1 (Hsa)
- apoa4: implicated via orthology, IEA based on APOA4 (Hsa)
- apoe: implicated via orthology, IEA based on APOE (Hsa)
- apoh: implicated via orthology, IEA based on APOH (Hsa), Apoh (Rno)
- atg7: marker via orthology, IEA based on Atg7 (Rno)
- atp5f1d (ATP synthase F1 subunit delta): marker via orthology, IEA based on Atp5f1d (Rno)
- atp5mc2: marker via orthology, IEA based on ATP5MC2 (Hsa)
- avpr1a: implicated via orthology, IEA based on Avpr1a (Rno)
- azgp1 (provisional): implicated via orthology, IEA based on HFE (Hsa)
- bcl2l1: implicated via orthology, IEA based on Bcl2l1 (Rno)
- bdkrb2 (bradykinin receptor B2): marker via orthology, IEA based on Bdkrb2 (Rno)
- becn1 (beclin 1, autophagy related): marker via orthology, IEA based on Becn1 (Rno)
- birc5: marker via orthology, IEA based on Birc5 (Rno)
- bnip3: marker via orthology, IEA based on Bnip3 (Rno)
- brinp3 (bone morphogenetic protein/retinoic acid inducible neural-specific 3): implicated via orthology, IEA based on BRINP3 (Hsa)
- c3: marker via orthology, IEA based on C3 (Rno)
- c8a: marker via orthology, IEA based on C8a (Rno)
- c8b: marker via orthology, IEA based on C8b (Rno)
- cacybp: marker via orthology, IEA based on Cacybp (Rno)
- camk2d: marker via orthology, IEA based on Camk2d (Rno)
- casp1: marker via orthology, IEA based on Casp1 (Rno)
- casp3.2: marker via orthology, IEA based on Casp3 (Rno)
- casr (calcium-sensing receptor): marker via orthology, IEA based on Casr (Rno)
- cat: marker via orthology, IEA based on Cat (Rno)
- cat.2: marker via orthology, IEA based on Cat (Rno)
- cat.3 (catalase, gene 3): marker via orthology, IEA based on Cat (Rno)
- cav3 (caveolin 3, gene 1): marker via orthology, IEA based on Cav3 (Rno)
- cav3.2 (caveolin 3, gene 2): marker via orthology, IEA based on Cav3 (Rno)
- ccl5: marker via orthology, IEA based on Ccl5 (Rno)
- ccn1: marker via orthology, IEA based on CCN1 (Hsa)
- ccn2: marker via orthology, IEA based on Ccn2 (Rno)
- ccna2: marker via orthology, IEA based on Ccna2 (Rno)
- ccr2: implicated via orthology, IEA based on CCR2 (Hsa), Ccr3 (Rno)
- cd14: implicated via orthology, IEA based on CD14 (Hsa)
- cd36: implicated via orthology, IEA based on Cd36 (Rno)
- cd36l: implicated via orthology, IEA based on Cd36 (Rno)
- cd40lg: marker via orthology, IEA based on CD40LG (Hsa)
- cd59: marker via orthology, IEA based on Cd59b (Rno)
- cdkn1b: implicated via orthology, IEA based on Cdkn1b (Rno)
- cfl1: implicated via orthology, IEA based on Cfl1 (Rno)
- ciita: implicated via orthology, IEA based on CIITA (Hsa)
- clu: implicated via orthology, IEA based on CLU (Hsa)
- col1a1: marker via orthology, IEA based on Col1a1 (Rno)
- col3a1: marker via orthology, IEA based on Col3a1 (Rno)
- col4a1 (collagen, type IV, alpha 1): implicated via orthology, IEA based on COL4A1 (Hsa)
- col6a2: marker via orthology, IEA based on COL6A2 (Hsa)
- col6a3: implicated via orthology, IEA based on COL6A3 (Hsa)
- crp.1: marker via orthology, IEA based on CRP (Hsa), Crp (Rno)
- crp.2: marker via orthology, IEA based on CRP (Hsa), Crp (Rno)
- cs: implicated via orthology, IEA based on Cs (Rno)
- csf3 (colony stimulating factor 3): implicated via orthology, IEA based on CSF3 (Hsa)
- csnk2a1: marker via orthology, IEA based on Csnk2a1 (Rno)
- csnk2b: marker via orthology, IEA based on Csnk2b (Rno)
- ctla4: implicated via orthology, IEA based on CTLA4 (Hsa)
- ctsb: marker via orthology, IEA based on Ctsb (Rno)
- cxcl12: marker via orthology, IEA based on Cxcl12 (Rno)
- cyba: marker via orthology, IEA based on Cyba (Rno)
- cybb: marker via orthology, IEA based on Cybb (Rno)
- cyp11b1: implicated via orthology, IEA based on Cyp11b2 (Rno)
- cyp1b1: implicated via orthology, IEA based on Cyp1b1 (Rno)
- cyp2r1 (cytochrome P450 family 2 subfamily R member 1): implicated via orthology, IEA based on CYP2R1 (Hsa)
- dab2: implicated via orthology, IEA based on Dab2 (Rno)
- dab2ip: implicated via orthology, IEA based on DAB2IP (Hsa)
- dag1: implicated via orthology, IEA based on Dag1 (Rno)
- dcn: marker via orthology, IEA based on Dcn (Rno)
- dvl1 (dishevelled segment polarity protein 1): marker via orthology, IEA based on Dvl1 (Rno)
- dyrk1a (dual specificity tyrosine-(Y)-phosphorylation regulated kinase 1A): marker via orthology, IEA based on Dyrk1a (Rno)
- ece1: marker via orthology, IEA based on ECE1 (Hsa)
- edn1: marker via orthology, IEA based on EDN1 (Hsa); IEA based on Edn1 (Rno)
- edn2: marker via orthology, IEA based on Edn2 (Rno)
- ednra: implicated via orthology, IEA based on Ednra (Rno)
- ednrb: implicated via orthology, IEA based on Ednrb (Rno)
- egln1: marker via orthology, IEA based on Egln1 (Rno)
- egln3: marker via orthology, IEA based on Egln3 (Rno)
- epas1: marker via orthology, IEA based on Epas1 (Rno)
- ephb1: marker via orthology, IEA based on Ephb1 (Rno)
- epo: implicated via orthology, IEA based on EPO (Hsa)
- epor: marker via orthology, IEA based on Epor (Rno)
- erbb2: marker via orthology, IEA based on Erbb2 (Rno)
- erbb4: marker via orthology, IEA based on Erbb4 (Rno)
- esr1: implicated via orthology, IEA based on ESR1 (Hsa)
- f12: implicated via orthology, IEA based on F12 (Hsa)
- f13a1: implicated via orthology, IEA based on F13A1 (Hsa)
- f2: implicated via orthology, IEA based on F2 (Hsa)
- f3: marker via orthology, IEA based on F3 (Rno)
- f5: implicated via orthology, IEA based on F5 (Hsa)
- f7: implicated via orthology, IEA based on F7 (Hsa)
- fabp3: marker via orthology, IEA based on FABP3 (Hsa)
- fga: marker via orthology, IEA based on Fga (Rno)
- fgb: implicated via orthology, IEA based on FGB (Hsa)
- fgf1: implicated via orthology, IEA based on FGF1 (Hsa)
- fgg: marker via orthology, IEA based on Fgg (Rno)
- fis1: marker via orthology, IEA based on Fis1 (Rno)
- flt1: marker via orthology, IEA based on Flt1 (Rno)
- fn1: marker via orthology, IEA based on Fn1 (Rno)
- fos: marker via orthology, IEA based on Fos (Rno)
- fto: implicated via orthology, IEA based on FTO (Hsa)
- fzd2: marker via orthology, IEA based on Fzd2 (Rno)
- g6pd: marker via orthology, IEA based on G6pd (Rno)
- gata4: implicated via orthology, IEA based on Gata4 (Rno)
- gch1: marker via orthology, IEA based on Gch1 (Rno)
- gclc: implicated via orthology, IEA based on GCLC (Hsa)
- gclm: implicated via orthology, IEA based on GCLM (Hsa)
- gh2: implicated via orthology, IEA based on GH1 (Hsa)
- ghrh: implicated via orthology, IEA based on Ghrh (Rno)
- gja1: implicated via orthology, IEA based on Gja1 (Rno)
- gja4: implicated via orthology, IEA based on GJA4 (Hsa)
- gja4.2: implicated via orthology, IEA based on GJA4 (Hsa)
- gja5: marker via orthology, IEA based on Gja5 (Rno)
- gpt: marker via orthology, IEA based on Gpt (Rno)
- gpx1: marker via orthology, IEA based on GPX1 (Hsa)
- gsk3b: implicated via orthology, IEA based on Gsk3b (Rno)
- gsn: marker via orthology, IEA based on Gsn (Rno); IEA based on GSN (Hsa)
- gsr: marker via orthology, IEA based on Gsr (Rno)
- hadh: marker via orthology, IEA based on Hadh (Rno)
- hamp: marker via orthology, IEA based on Hamp (Rno)
- hgf (hepatocyte growth factor): marker via orthology, IEA based on HGF (Hsa)
- hif1a: implicated via orthology, IEA based on HIF1A (Hsa) | marker via orthology, IEA based on Hif1a (Rno)
- hmgb1: implicated via orthology, IEA based on Hmgb1 (Rno)
- hmox1: marker via orthology, IEA based on Hmox1 (Rno)
- hsd11b2 (hydroxysteroid (11-beta) dehydrogenase 2): marker via orthology, IEA based on Hsd11b2 (Rno)
- hspd1: marker via orthology, IEA based on Hspd1 (Rno)
- igf1: marker via orthology, IEA based on Igf1 (Rno) | implicated via orthology, IEA based on IGF1 (Hsa)
- igf1r: marker via orthology, IEA based on Igf1r (Rno)
- il10: implicated via orthology, IEA based on IL10 (Hsa)
- il18: marker via orthology, IEA based on Il18 (Rno)
- il18bp: implicated via orthology, IEA based on IL18BP (Hsa)
- il1b: marker via orthology, IEA based on Il1b (Rno) | implicated via orthology, IEA based on Il1b (Rno)
- il4r: marker via orthology, IEA based on Il4r (Rno)
- il6: marker via orthology, IEA based on Il6 (Rno)
- il6r: marker via orthology, IEA based on Il6r (Rno)
- inhba: marker via orthology, IEA based on Inhba (Rno)
- isl1: implicated via orthology, IEA based on ISL1 (Hsa)
- itga2: implicated via orthology, IEA based on ITGA2 (Hsa)
- itga3 (integrin subunit alpha 3): marker via orthology, IEA based on Itga3 (Rno)
- itgb1: implicated via orthology, IEA based on Itgb1 (Rno)
- itgb3: implicated via orthology, IEA based on ITGB3 (Hsa) | marker via orthology, IEA based on Itgb3 (Rno)
- itih4 (inter-alpha-trypsin inhibitor heavy chain family member 4): implicated via orthology, IEA based on ITIH4 (Hsa)
- jak2: implicated via orthology, IEA based on Jak2 (Rno)
- kcnj2: implicated via orthology, IEA based on Kcnj2 (Rno)
- kcnk2: marker via orthology, IEA based on Kcnk2 (Rno)
- kcnn4: implicated via orthology, IEA based on KCNN4 (Hsa)
- kdm6a (lysine demethylase 6A): marker via orthology, IEA based on Kdm6a (Rno)
- kdr: implicated via orthology, IEA based on KDR (Hsa), Kdr (Rno)
- kdrl (kinase insert domain receptor like): marker via orthology, IEA based on Flt1 (Rno)
- kif6: implicated via orthology, IEA based on KIF6 (Hsa)
- lamp2: marker via orthology, IEA based on Lamp2 (Rno)
- lcat (lecithin-cholesterol acyltransferase): implicated via orthology, IEA based on Lcat (Rno)
- lgals2: implicated via orthology, IEA based on LGALS2 (Hsa)
- lipg: implicated via orthology, IEA based on LIPG (Hsa)
- LOC100485189 (trypsin): implicated via orthology, IEA based on KLK1 (Hsa)
- LOC100485347: implicated via orthology, IEA based on KLK1 (Hsa)
- LOC100485637: marker via orthology, IEA based on Myh6 (Rno), Myh7 (Rno)
- LOC100486737: marker via orthology, IEA based on Nlrp3 (Rno)
- LOC100487533: implicated via orthology, IEA based on KLK1 (Hsa)
- LOC100487769: marker via orthology, IEA based on Crp (Rno)
- LOC100489587: marker via orthology, IEA based on Crp (Rno)
- LOC100489659: marker via orthology, IEA based on Crp (Rno)
- LOC100489735 (matrix metalloproteinase-18): implicated via orthology, IEA based on MMP3 (Hsa)
- LOC100489750 (C-reactive protein): marker via orthology, IEA based on Crp (Rno)
- LOC100490728: implicated via orthology, IEA based on HFE (Hsa)
- LOC100490829: marker via orthology, IEA based on Crp (Rno)
- LOC100491214: implicated via orthology, IEA based on MMP3 (Hsa)
- LOC100491706: marker via orthology, IEA based on Nlrp3 (Rno)
- LOC100491968: marker via orthology, IEA based on C3 (Rno)
- LOC100492134: marker via orthology, IEA based on C3 (Rno)
- LOC100492966: marker via orthology, IEA based on C3 (Rno)
- LOC100493406: marker via orthology, IEA based on Nlrp3 (Rno)
- LOC100494223: marker via orthology, IEA based on S100b (Rno)
- LOC100494645: marker via orthology, IEA based on Crp (Rno)
- LOC100494743: marker via orthology, IEA based on Icam1 (Rno)
- LOC100494903: marker via orthology, IEA based on Icam1 (Rno)
- LOC100495918: implicated via orthology, IEA based on NPPB (Hsa)
- LOC100496615: implicated via orthology, IEA based on ANG (Hsa)
- LOC100496716: marker via orthology, IEA based on Il18 (Rno)
- LOC100497762: marker via orthology, IEA based on C3 (Rno)
- LOC100497914: marker via orthology, IEA based on C3 (Rno)
- LOC101730495 (C-reactive protein): marker via orthology, IEA based on Crp (Rno)
- LOC101731336: marker via orthology, IEA based on PLAUR (Hsa), Plaur (Rno)
- LOC101731406: marker via orthology, IEA based on PLAUR (Hsa), Plaur (Rno)
- LOC101734099: marker via orthology, IEA based on C3 (Rno)
- LOC105945483: implicated via orthology, IEA based on CYP2J2 (Hsa)
- LOC105946938: implicated via orthology, IEA based on Il1b (Rno) | marker via orthology, IEA based on Il1b (Rno)
- LOC105948365: marker via orthology, IEA based on Il4r (Rno)
- LOC108644478: marker via orthology, IEA based on Nlrp3 (Rno)
- LOC108644479: marker via orthology, IEA based on Crp (Rno)
- LOC108644500: marker via orthology, IEA based on Icam1 (Rno)
- LOC108646250: marker via orthology, IEA based on C3 (Rno)
- LOC116412419: marker via orthology, IEA based on PLAUR (Hsa)
- lpl: implicated via orthology, IEA based on LPL (Hsa)
- lrp1: implicated via orthology, IEA based on LRP1 (Hsa)
- lrp6: implicated via orthology, IEA based on LRP6 (Hsa)
- lrp8: implicated via orthology, IEA based on LRP8 (Hsa)
- lrpap1: implicated via orthology, IEA based on LRPAP1 (Hsa)
- lta: implicated via orthology, IEA based on LTA (Hsa)
- map1lc3a: marker via orthology, IEA based on Map1lc3a (Rno)
- map3k7: marker via orthology, IEA based on Map3k7 (Rno)
- mapk1: implicated via orthology, IEA based on Mapk1 (Rno)
- mapk8: marker via orthology, IEA based on Mapk8 (Rno)
- mdh2: implicated via orthology, IEA based on Mdh2 (Rno)
- mdk: marker via orthology, IEA based on Mdk (Rno)
- mef2a: implicated via orthology, IEA based on MEF2A (Hsa)
- mef2c (MADS box transcription enhancer factor 2, polypeptide C (myocyte enhancer factor 2C)): implicated via orthology, IEA based on Mef2c (Rno)
- meox2: marker via orthology, IEA based on Meox2 (Rno)
- mespa: implicated via orthology, IEA based on MESP1 (Hsa)
- mespb: implicated via orthology, IEA based on MESP1 (Hsa)
- mfn2: marker via orthology, IEA based on Mfn2 (Rno)
- MGC108147: marker via orthology, IEA based on Crp (Rno)
- mgp: implicated via orthology, IEA based on MGP (Hsa)
- mhc1-uaa: implicated via orthology, IEA based on HFE (Hsa)
- mhc1-uba1.2: implicated via orthology, IEA based on HFE (Hsa)
- mhc1-uba12: implicated via orthology, IEA based on HFE (Hsa)
- mhc1-uba13: implicated via orthology, IEA based on HFE (Hsa)
- mhc1-uba13.2: implicated via orthology, IEA based on HFE (Hsa)
- mhc1-uba13.3: implicated via orthology, IEA based on HFE (Hsa)
- mhc1-uba13.4: implicated via orthology, IEA based on HFE (Hsa)
- mhc1-uba14: implicated via orthology, IEA based on HFE (Hsa)
- mhc1-uba15: implicated via orthology, IEA based on HFE (Hsa)
- mhc1-uba16: implicated via orthology, IEA based on HFE (Hsa)
- mhc1-uba16.2: implicated via orthology, IEA based on HFE (Hsa)
- mhc1-uba16.3: implicated via orthology, IEA based on HFE (Hsa)
- mhc1-uba2.2: implicated via orthology, IEA based on HFE (Hsa)
- mhc1-uba4: implicated via orthology, IEA based on HFE (Hsa)
- mhc1-uba5: implicated via orthology, IEA based on HFE (Hsa)
- mhc1-uba6: implicated via orthology, IEA based on HFE (Hsa)
- mhc1-uba7.2: implicated via orthology, IEA based on HFE (Hsa)
- mhc1-uba7.3: implicated via orthology, IEA based on HFE (Hsa)
- mhc1-uba7.4 (major histocompatibility complex, class 1, UB alpha chain, subfamily 7, member 4): implicated via orthology, IEA based on HFE (Hsa)
- mhc1-uba7.5: implicated via orthology, IEA based on HFE (Hsa)
- mhc1-uba7.6: implicated via orthology, IEA based on HFE (Hsa)
- mhc1-uca: implicated via orthology, IEA based on HFE (Hsa)
- mhc1-uda: implicated via orthology, IEA based on HFE (Hsa)
- mif: marker via orthology, IEA based on MIF (Hsa), Mif (Rno)
- mlxipl (MLX interacting protein like): implicated via orthology, IEA based on MLXIPL (Hsa)
- mmp1: marker via orthology, IEA based on Mmp1 (Rno) | implicated via orthology, IEA based on MMP1 (Hsa), Mmp1 (Rno); IEA based on MMP1 (Hsa)
- mmp13l (matrix metallopeptidase 13 (collagenase 3) like): implicated via orthology, IEA based on Mmp13 (Rno)
- mmp14: implicated via orthology, IEA based on MMP14 (Hsa) | marker via orthology, IEA based on Mmp14 (Rno)
- mmp2: marker via orthology, IEA based on Mmp2 (Rno)
- mmp9.2 (matrix metallopeptidase 9 gene 2): implicated via orthology, IEA based on MMP9 (Hsa); IEA based on Mmp9 (Rno) | marker via orthology, IEA based on MMP9 (Hsa), Mmp9 (Rno)
- mr1l: implicated via orthology, IEA based on HFE (Hsa)
- mthfr: implicated via orthology, IEA based on MTHFR (Hsa)
- mtor (mechanistic target of rapamycin kinase): implicated via orthology, IEA based on Mtor (Rno)
- mx1: marker via orthology, IEA based on MX1 (Hsa)
- ncam1: marker via orthology, IEA based on Ncam1 (Rno)
- nfe2l2: implicated via orthology, IEA based on Nfe2l2 (Rno)
- nfkbia: marker via orthology, IEA based on Nfkbia (Rno)
- ngf: implicated via orthology, IEA based on NGF (Hsa)
- nlk: marker via orthology, IEA based on Nlk (Rno)
- nlrp12: marker via orthology, IEA based on Nlrp3 (Rno)
- nlrp3l: marker via orthology, IEA based on Nlrp3 (Rno)
- nos2: marker via orthology, IEA based on Nos2 (Rno)
- nos3 (nitric oxide synthase 3): implicated via orthology, IEA based on NOS3 (Hsa); IEA based on NOS3 (Hsa), Nos3 (Rno) | marker via orthology, IEA based on Nos3 (Rno)
- nppa: implicated via orthology, IEA based on NPPA (Hsa) | marker via orthology, IEA based on Nppa (Rno)
- npr1: implicated via orthology, IEA based on NPR1 (Hsa)
- nrg1: marker via orthology, IEA based on Nrg1 (Rno) | implicated via orthology, IEA based on NRG1 (Hsa)
- opa1: marker via orthology, IEA based on Opa1 (Rno)
- oprd1: implicated via orthology, IEA based on Oprd1 (Rno)
- oprk1 (opioid receptor kappa 1): implicated via orthology, IEA based on Oprk1 (Rno)
- pappa: implicated via orthology, IEA based on PAPPA (Hsa)
- pcsk2 (proprotein convertase subtilisin/kexin type 2): implicated via orthology, IEA based on PCSK2 (Hsa)
- pde5a: implicated via orthology, IEA based on Pde5a (Rno)
- pdgfd: marker via orthology, IEA based on Pdgfd (Rno)
- pebp1.2: marker via orthology, IEA based on Pebp1 (Rno)
- pecam1: implicated via orthology, IEA based on PECAM1 (Hsa)
- phactr1: implicated via orthology, IEA based on PHACTR1 (Hsa) | marker via orthology, IEA based on PHACTR1 (Hsa), Phactr1 (Rno)
- pla2g7: marker via orthology, IEA based on PLA2G7 (Hsa)
- plat: implicated via orthology, IEA based on PLAT (Hsa)
- plcb1 (phospholipase C beta 1): marker via orthology, IEA based on Plcb1 (Rno)
- plcb3: marker via orthology, IEA based on Plcb3 (Rno)
- plg: implicated via orthology, IEA based on LPA (Hsa)
- pln: implicated via orthology, IEA based on Pln (Rno)
- pon2: implicated via orthology, IEA based on PON1 (Hsa)
- postn: marker via orthology, IEA based on Postn (Rno)
- ppara: implicated via orthology, IEA based on PPARA (Hsa)
- ppargc1a: marker via orthology, IEA based on PPARGC1A (Hsa), Ppargc1a (Rno)
- prkd1: marker via orthology, IEA based on Prkd1 (Rno)
- proc: marker via orthology, IEA based on PROC (Hsa)
- psma6: implicated via orthology, IEA based on PSMA6 (Hsa)
- ptgis: implicated via orthology, IEA based on PTGIS (Hsa)
- ptgs2 (prostaglandin-endoperoxide synthase 2): implicated via orthology, IEA based on PTGS2 (Hsa)
- ptn: marker via orthology, IEA based on Ptn (Rno)
- rad50: implicated via orthology, IEA based on Rad50 (Rno)
- ranbp1: marker via orthology, IEA based on Ranbp1 (Rno)
- rbp4: marker via orthology, IEA based on RBP4 (Hsa)
- ren: marker via orthology, IEA based on REN (Hsa)
- retn.3: marker via orthology, IEA based on RETN (Hsa)
- rora: marker via orthology, IEA based on RORA (Hsa)
- rps6kb1: marker via orthology, IEA based on Rps6kb1 (Rno)
- ryr1: implicated via orthology, IEA based on Ryr1 (Rno)
- sdc1: marker via orthology, IEA based on Sdc1 (Rno)
- sdc4: marker via orthology, IEA based on SDC4 (Hsa)
- sell: marker via orthology, IEA based on SELP (Hsa)
- selp (selectin P): marker via orthology, IEA based on SELP (Hsa), Selp (Rno); IEA based on SELP (Hsa) | implicated via orthology, IEA based on SELP (Hsa)
- serpine1: implicated via orthology, IEA based on SERPINE1 (Hsa); IEA based on Serpine1 (Rno)
- sfrp2: marker via orthology, IEA based on Sfrp2 (Rno)
- shh: implicated via orthology, IEA based on Shh (Rno)
- sirt1: marker via orthology, IEA based on Sirt1 (Rno)
- sirt3: marker via orthology, IEA based on Sirt3 (Rno)
- slc27a6: marker via orthology, IEA based on Slc27a6 (Rno)
- smad2: marker via orthology, IEA based on Smad2 (Rno)
- smad4: marker via orthology, IEA based on Smad4 (Rno)
- socs1: marker via orthology, IEA based on Socs1 (Rno)
- sod1: implicated via orthology, IEA based on SOD1 (Hsa)
- sod2: marker via orthology, IEA based on SOD2 (Hsa), Sod2 (Rno) | implicated via orthology, IEA based on Sod2 (Rno)
- sod3: implicated via orthology, IEA based on SOD3 (Hsa)
- sparc (secreted protein, acidic, cysteine-rich (osteonectin)): marker via orthology, IEA based on Sparc (Rno)
- srsf1: implicated via orthology, IEA based on Srsf1 (Rno)
- tbx3: marker via orthology, IEA based on Tbx3 (Rno)
- tbx5: implicated via orthology, IEA based on Tbx5 (Rno)
- tek: marker via orthology, IEA based on Tek (Rno)
- tgfb1: marker via orthology, IEA based on Tgfb1 (Rno) | implicated via orthology, IEA based on TGFB1 (Hsa)
- tgfb2: marker via orthology, IEA based on Tgfb2 (Rno)
- tgfbr1: marker via orthology, IEA based on Tgfbr1 (Rno)
- tgfbr2: marker via orthology, IEA based on Tgfbr2 (Rno)
- th: implicated via orthology, IEA based on TH (Hsa)
- thbs1: marker via orthology, IEA based on Thbs1 (Rno)
- tnc (tenascin C): marker via orthology, IEA based on Tnc (Rno)
- tnf: marker via orthology, IEA based on Tnf (Rno)
- tnfrsf11b: marker via orthology, IEA based on TNFRSF11B (Hsa)
- tnfrsf14: marker via orthology, IEA based on Tnfrsf14 (Rno)
- tnfrsf1a: implicated via orthology, IEA based on Tnfrsf1a (Rno)
- tnfsf11: marker via orthology, IEA based on TNFSF11 (Hsa)
- tnnt2: marker via orthology, IEA based on TNNT2 (Hsa)
- trpv1: implicated via orthology, IEA based on Trpv1 (Rno)
- ttn: marker via orthology, IEA based on Ttn (Rno)
- txnrd1: marker via orthology, IEA based on Txnrd1 (Rno)
- uts2: marker via orthology, IEA based on Uts2 (Rno)
- uts2r: marker via orthology, IEA based on Uts2r (Rno)
- vcan: marker via orthology, IEA based on Vcan (Rno)
- vdac2: implicated via orthology, IEA based on Vdac2 (Rno)
- vegfa: implicated via orthology, IEA based on Vegfa (Rno) | marker via orthology, IEA based on VEGFA (Hsa), Vegfa (Rno)
- vegfb: marker via orthology, IEA based on VEGFA (Hsa), Vegfa (Rno) | implicated via orthology, IEA based on Vegfa (Rno)
- vwf: marker via orthology, IEA based on Vwf (Rno)
- wrn: implicated via orthology, IEA based on WRN (Hsa)
- XB5802829: implicated via orthology, IEA based on ANG (Hsa)
- XB5810166 (uncharacterized XB5810166): marker via orthology, IEA based on Crp (Rno)
- XB5857568: marker via orthology, IEA based on Apoa1 (Rno) | implicated via orthology, IEA based on APOA1 (Hsa)
- XB5886928: marker via orthology, IEA based on Crp (Rno)
- XB5909790: marker via orthology, IEA based on TXN (Hsa)
- xilr1: implicated via orthology, IEA based on GP6 (Hsa)
- xrcc3: implicated via orthology, IEA based on XRCC3 (Hsa)
- ybx1 (Y-box binding protein 1): marker via orthology, IEA based on Ybx1 (Rno)
- zeb2: marker via orthology, IEA based on Zeb2 (Rno)

Further genes annotated to more specific terms (25):
pten, ifngr2, ikbkg, dram1, gpx3, rhoa.2, ndufb5, arhgap17, itgad, LOC116407803, cxcl2, LOC101735096, cacng4, dsc3, casp7, tbx1, bax, sqstm1, sdhb, ifngr2.2, rhoc, ifng, zeb1, gata5, plcg1

Disease: myocardial infarction
A coronary artery disease characterized by myocardial cell death (myocardial necrosis) due to prolonged ischaemia.
Identifier: DOID:5844
Synonyms: Cardiovascular Stroke; cardiovascular strokes; heart attack; Heart Attacks; LRP8-RELATED CONDITION; Myocardial Infarct
Parent terms: is a coronary artery disease; is a Myocardial Ischemia
Child terms with annotated genes: anterolateral myocardial infarction (1); acute myocardial infarction (45)
